hypotonia
Homo sapiens, Harmonizome dataset GeneRIF Biological Term Annotations

Set type: biological term
Association: gene-biological term associations from literature-supported statements describing functions of genes
Measurement: association by literature curation

Genes (27):
- STIM1 (stromal interaction molecule 1)
- AHDC1 (AT-hook DNA binding motif containing 1)
- CDKL5 (cyclin dependent kinase like 5)
- PREPL (prolyl endopeptidase like)
- ATXN7 (ataxin 7)
- MEF2C (myocyte enhancer factor 2C)
- TRAPPC9 (trafficking protein particle complex subunit 9)
- EXOSC3 (exosome component 3)
- MAOA (monoamine oxidase A)
- GATAD2B (GATA zinc finger domain containing 2B)
- ATP1A3 (ATPase Na+/K+ transporting subunit alpha 3)
- MPZ (myelin protein zero)
- GLDC (glycine decarboxylase)
- NRXN1 (neurexin 1)
- TK2 (thymidine kinase 2)
- ABL1 (ABL proto-oncogene 1, non-receptor tyrosine kinase)
- PURA (purine rich element binding protein A)
- SLC16A2 (solute carrier family 16 member 2)
- LIAS (lipoic acid synthetase)
- CHRNA7 (cholinergic receptor nicotinic alpha 7 subunit)
- TMEM70 (transmembrane protein 70)
- SLC25A3 (solute carrier family 25 member 3)
- MAOB (monoamine oxidase B)
- LRP5 (LDL receptor related protein 5)
- PAX6 (paired box 6)
- FKTN (fukutin)
- DEL9P (Chromosome 9p deletion syndrome)
